PMC8790871-12887 2021 3024 MOESM1 ESM.doc-0-ACVR1 ACVR1
Homo sapiens, Enrichr library Rummagene kinases

Study: PMC8790871
Set type: gene sets mined from supplementary tables of open-access papers
Resource: https://rummagene.com/

Genes (20):
- ATP2A1 (ATPase sarcoplasmic/endoplasmic reticulum Ca2+ transporting 1)
- CACNA1S (calcium voltage-gated channel subunit alpha1 S)
- CHRNB1 (cholinergic receptor nicotinic beta 1 subunit)
- CNTN1 (contactin 1)
- DAG1 (dystroglycan 1)
- DOLK (dolichol kinase)
- EMD (emerin)
- FKTN (fukutin)
- GYG1 (glycogenin 1)
- KBTBD13 (kelch repeat and BTB domain containing 13)
- LAMP2 (lysosome associated membrane protein 2)
- MATR3 (matrin 3)
- MYF6 (myogenic factor 6)
- PFKM (phosphofructokinase, muscle)
- PLOD2 (procollagen-lysine,2-oxoglutarate 5-dioxygenase 2)
- PRKAG2 (protein kinase AMP-activated non-catalytic subunit gamma 2)
- SCN4A (sodium voltage-gated channel alpha subunit 4)
- SIL1 (SIL1 nucleotide exchange factor)
- TIA1 (TIA1 cytotoxic granule associated RNA binding protein)
- TPM3 (tropomyosin 3)
